Organism: Mus musculus
Source: UniBind robust binding sites
Method: ChIP-seq peaks with a well-placed motif match, within 1000 bases of a transcription start site; from most of the collection's experiments

Genes with a site, most supported first (294):
ENSMUSG00000069620, ENSMUSG00000102766, Gm28906, Gm37393, Casp8, Gm28294, Gm45908, Gm29482, Gm28189, ENSMUSG00000101791, Gm37759, ENSMUSG00000101413, Psen2, Vash2, Cr2, ENSMUSG00000110770, Gm48545, Gm48546, Mtfr2, ENSMUSG00000097705, Raet1d, Tcf21, ENSMUSG00000112868, Gm8709, Gm48198,
Fyn, ENSMUSG00000088165, Hace1, Gopc, Gm47580, Gm47609, Duxf4, Gm47574, Gm20609, ENSMUSG00000112108, Gm47028, Vpreb3, Gm25794, Best3, Stat6, Zmiz2, Gm11986, Sertad2, 4933427E13Rik, Mir6372, Stc2, Smim23, ENSMUSG00000082503, Gid4, Atpaf2,
ENSMUSG00000083212, Gm12295, Arhgef15, Alox15, Spaca3, 4930507D10Rik, Ccl5, ENSMUSG00000084666, ENSMUSG00000085235, Sp6, ENSMUSG00000083465, ENSMUSG00000099630, ENSMUSG00000075437, ENSMUSG00000087259, Gm11704, ENSMUSG00000086902, Gm26520, ENSMUSG00000113587, 5830428M24Rik, Gm6316, Srsf5, ENSMUSG00000112880, Gm47666, Prox2, Ttc7b,
A530016L24Rik, ENSMUSG00000101814, Ppp1r3g, Gm47316, ENSMUSG00000089341, Gm46419, Gm48397, Mir466f-4, ENSMUSG00000114554, Gm21976, ENSMUSG00000114689, ENSMUSG00000114422, Gm15326, Gm47335, Paip1, Tmem267, 3110070M22Rik, Gm48265, Gm47907, Gm15222, Ltb4r1, Gm27198, Gm49182, Gm36677, Gm24696,
Gm41336, Cyrib, Adcy8, ENSMUSG00000116365, Sharpin, Maf1, Gm36738, Dbx2, ENSMUSG00000115699, Or11m3, Asic1, ENSMUSG00000077443, Sp7, Glyr1, ENSMUSG00000087384, ENSMUSG00000091416, Serpind1, ENSMUSG00000089044, ENSMUSG00000081444, 8030451O07Rik, Kcne2, ENSMUSG00000101133, Gm26595, Mas1, Smok2a,
Fbxl16, Ergic1, Srsf3, Gm16196, Ankrd66, Gm49805, Shd, Dlgap1, ENSMUSG00000092979, Gm6552, Ino80c, ENSMUSG00000118380, Gm50338, Gm50174, Gm50157, Gm50291, Tmem134, Aip, Gm50208, Gm50435, Smc5, ENSMUSG00000117728, Lzts2, Gm30381, Fam107b,
Mir297a-3, Mir466h, Mir466g, Mir466l, Dbhos, 9330198N18Rik, ENSMUSG00000064263, ENSMUSG00000084574, Or8j3c, Madd, Gm28183, ENSMUSG00000087056, Pdyn, Platr27, 2010009K17Rik, Gm11465, Gm11467, Gm14267, Mir7004, Tshz2, 2700069I18Rik, Gm37123, Tmem154, Smcp, Vps72,
Ctss, ENSMUSG00000074398, Polr3gl, Phgdh, Gm43467, Mab21l3, Gm42678, Ampd1, Gm38244, Gm42776, Abca4, Gm43006, ENSMUSG00000106268, Ifi44l, ENSMUSG00000096388, Rab2a, Nol6, ENSMUSG00000081975, Gm12512, 1700042G15Rik, Mir3095, Cyp2j11, Or10ak13, Or10ak16, Svbp,
ENSMUSG00000087451, Pafah2, ENSMUSG00000080474, Srsf10, ENSMUSG00000066178, Ece1, Gm13026, ENSMUSG00000093180, ENSMUSG00000082176, ENSMUSG00000064798, ENSMUSG00000106221, Mir34a, Gm37795, Dnajc11, Gm55744, ENSMUSG00000106588, Speer4cos, Tcf23, ENSMUSG00000107259, ENSMUSG00000105054, ENSMUSG00000093780, Arl9, Btc, Scarb2, Gm43637,
Gm16061, ENSMUSG00000095502, Nxpe5, Bri3, Gm15708, Trrap, D5Ertd605e, Gm43450, Pon1, Slc35b4, Gm44028, ENSMUSG00000096147, Gm32591, Tet3, B230319C09Rik, Gata2, Gm44421, Gm25852, Gm23339, Gm16199, Kdm5a, Slc6a12, Spsb2, 2310001H17Rik, ENSMUSG00000107839,
Gm15779, Cldnd2, Myh14, Gm44507, Relt, Clpb, Gm45313, Or51ai2, ENSMUSG00000108382, ENSMUSG00000084964, ENSMUSG00000109802, Or6f2, Gm22019, Pcp2, Fcer2a, Gm44515, Gm45420, Tfdp1, Mir486, Mir3107, Golga7, Gm45412, Irf2, Mir7066, Unc13a,
Rtbdn, Gm45702, Mtss2, Nudt7, Pkd1l2, Hsd17b2, Gm37609, Gm45805, Ap1m2, Acp5, Gm16164, ENSMUSG00000110992, Mir100hg, Gm23248, Twf2, ENSMUSG00000089718, Gm47069, ENSMUSG00000091661, ENSMUSG00000081381

Transcription factor: Foxh1 (forkhead box H1)
